# Yaws

Organism: Homo sapiens
Source: Harmonizome dataset DISEASES Text-mining Gene-Disease Association Evidence Scores 2025
Set type: disease
Association: gene-disease associations from automated text-mining of biomedical literature
Measurement: association by text-mining

A primary bacterial infectious disease that results_in infection located_in skin, located_in joint or located_in bone, has_material_basis_in Treponema pallidum subsp pertenue, which is transmitted_by direct skin contact with an infected person. The infection has_symptom skin lesions. (Human Disease Ontology, DOID_10371)

Genes (40):
TPR, EPB41L3, PRCC, SLC14A2, POLA1, DUXA, MPPE1, EID2, BICRAL, RPSA, HAGH, GALNT5, PARP15, ELAC1, HSPD1, GCNT3, FN1, FBXL3, HSD17B14, SLC18A1, WHRN, CD4, SELENOI, B3GNT3, MYL10,
IDNK, SLC9C1, COQ8A, RPAP1, SIRPD, HSPE1, SARS1, IFNG, PDE10A, RPIA, SARS2, KIF1A, AASDHPPT, GATB, ATAD1
